NCVADR RES (part 2 of 2)
Homo sapiens, Harmonizome dataset BioGPS Cell Line Gene Expression Profiles

Set type: cell line
Association: gene-cell line associations by differential expression of gene across cell lines
Measurement: gene expression by microarray

Low expression, continued:
CUL4A, RIMBP2, VAMP5, PARK7, PPIL6, PEX1, ZNF174, MYT1, PLSCR2, MTF1, GOSR1, ASMT, ULK4, SGCD, SP3P, MEGF8, PLCH1, MIR600HG, CUZD1, ETNPPL, LGSN, SEC31B, H6PD, WSCD2, FN3KRP,
LOC441601, HAP1, SLC35F5, OR2H1, CSN2, KIAA0408, TRPV1, NTRK2, ZNF225, CYRIA, DNAH9, ACSL1, FZD10, TOR3A, SCG2, NEUROG3, ANGEL2, CPSF4, IL1R1, AP3B2, CPLANE1, ZNHIT1, LGR5, CCDC81, LUZP4,
APOH, LINC01587, CIITA, CEACAM8, IL3RA, PLA2G5, ZMYND10, NCF1C, CNDP2, RNASE1, NANOG, IL37, CUX2, TNIK, LENEP, ZNF423, PUS7, TMC5, NEURL1, CYP2A7P1, SNTG2, UTP25, FAM153A, SIRT7, WDR55,
CCR8, PTGDR2, ABCA6, CDKL2, IDS, KDM6B, CD48, MID1, PKDREJ, NPVF, OR52A1, COL4A3, MOGAT2, CAPZA2, ST7, FAM174B, NSG1, NXF3, TAS2R7, ADAMTS9, TCP10L, DIS3, CHRM3, EOLA1, PHF14,
DLGAP1, ZNF132, LOC100505650, TNFRSF14, GPR50, OXCT2, DDI2, CR1, PCCA, NLGN4X, BTG4, LTBP1, SPACA9, SNX29P2, CHMP7, NUDT2, CCNA1, MXD1, CHRNA4, KCNG1, OPA1, PIGN, ZC2HC1C, PIK3CG, PI4KB,
ETAA1, MXRA5, NOX5, GNAT2, ZNF254, TM7SF3, ARHGAP19, NIPSNAP3B, SLC8A2, DCLK1, CENPQ, AKR1C4, BLZF1, RAB40B, SPG11, NELL1, NEUROD2, GGTLC1, PTGS2, ROM1, IGSF9B, SLC2A2, IFT54, ZNF10, SMPX,
TRAPPC11, CCDC102B, RPL21, OR7E37P, JRKL, LOC440792, KDM4D, CBFA2T3, AMPD1, HTR2B, PEX12, CCL21, CRLF1, PROX1, MAGEB4, VNN3P, NRIP2, FCGR2C, MLN, MITF, RAB11FIP2, RPL17, SYN1, LOC202181, HK2,
JAKMIP2, CYP3A43, PNLIP, CELP, BCO1, SCMH1, SLC25A13, ZNF268, DOK2, SSX7, SEC14L4, PDZK1IP1, NDST3, SYNE1, NRXN1, DKKL1, RAB36, IFNG, H1-1, BBS10, LAPTM5, LGALS13, UPK1B, ADIPOR1, SRY,
MC4R, FOXE3, PON2, ZNF236, OTOR, CFTR, MSRB2, MS4A3, REG3A, H2AC11, NOD2, PDK3, SLC1A1, HPGD, STYXL1, VEZT, KCTD3, TRBV10-2, IL5RA, CA1, DNAH6, KIF24, MYRIP, COL2A1, FXYD1,
C5, CST1, TULP2, SLAMF8, CYP39A1, IGKC, ERMAP, FAM149B1, MPO, GAGE3, DLEU2, ZNF365, PPP1R3A, AQP4, HBBP1, OR3A1, TSHZ2, TRAPPC14, NLRP2, BECN1, IPO13, OR2B2, MADD, CRACDL, VIP,
PIKFYVE, FLT3, DCX, RPS27L, IL4, CFHR2, KRTAP1-1, PCDH9, PPEF1, SNRPN, SLC4A10, SYPL1, GFM1, TTC4, CRYGB, DPYS, JHY, TPP2, SLC26A3, KCNA4, RCOR3, NAALADL1, CLEC7A, APOA2, DSG1,
SSTR2, SPATA7, DLX6, PARD6B, PYGO1, CSHL1, PRKY, ATG16L1, EOLA2, ARHGEF26, NXF2, KRT85, APH1A, NTF3, GABPB1, LMBR1L, WDR3, CCL11, FOXJ1, JMJD7, MCTS1, ANGPT2, NAALAD2, GSG1, LCK,
SYNE3, SNTA1, ALOXE3, CLEC1A, UST, ENOX1, DLG2, OR2B6, SHANK2, DEFA4, PCP4, RGS4, HES2, ADAT1, MC3R, NLGN1, MICOS10P1, SLC52A1, GFI1B, DOCK5, MCF2, SLC12A1, DCN, E2F8, TTF2,
PRLR, ZNF484, NTRK1, SERPIND1, ZP2, GIPC2, MS4A12, SLC9D1, EPN3, GAGE1, MMP20, PCDHGC3, ACKR3, CSF1, PRUNE2, PPIP5K2, COLEC12, PDZRN3, FGF13, ABCA12, HMHB1, PAX5, DSG3, GRK1, MUC16,
AKAP9, GFAP, PDX1, OR1E1, CRYBA1, ADGRE2, IPPK, MINAR1, MTIF2, PAPPA2, CXCL14, KLK15, ZBTB6, F13B, GPR65, DBH, ASIP, VAV3, DHODH, ROS1, AUP1, PTPN18, FCER1A, GSTA1, IGH,
CITED1, MAGI1, TNFRSF1B, OXT, SMURF1, TRD, MAGEB1, ARHGAP25, SSX5, TPSD1, CNTN6, MRPL20, GSTM4, FOXA2, AQP1, OTOF, AKAP7, ANGPTL4, PLG, DMC1, MAGEA11, TEX11, COL10A1, CDO1, FGF16,
TP53AIP1, CD1C, SLC8A1, CCL5, PTHLH, C5orf22, EGOT, ONECUT1, ACE2, PRPF40A, GYG1, CCDC121, SCN3A, MPC2, DAAM2, MSL1, F9, NEUROG2, BIN3, KANSL1L, MAP9, KCNK2, LYVE1, ZNF155, LGTN,
CYLC2, DGKB, POU3F3, ANO3, XAF1, LOC100131510, TEX13A, C2, CXCL11, AKAP4, ROR1, TAF7L, PYROXD1, POLR2J4, LOC441204, AKAP11, NFATC1, CCR1, RAG1, ELOA2, TCN1, ATP4B, HOXB1, SMR3B, SLC7A9,
KIT, EIF2B1, NAG18, KYNU, MIR622, PDE5A, PMS2P4, LIN7A, N4BP2L1, PRSS1, CFHR5, CD33, GCM2, DDX51, ZKSCAN3, SELPLG, COL14A1, CHAT, SCG3, ENOSF1, AKR7A2, ZKSCAN7, BCL2L10, VWA5A, KCNJ1,
IGLL1, OPRPN, DUSP21, BPESC1, LECT2, WDR7, BDKRB1, CFHR4, NEU3, FOXL1, SOHLH2, PRM2, NRXN3, RASGRP3, RDH14, SEC61A2, COL11A1, AMBN, RUSF1, SERPINB13, ZRSR2, CCL27, BICD1, BANK1, CA3,
KCNK12, PIGZ, CRLF2, RNF32, LYZ, PDZRN4, CHRNA1, CRISP1, MYO7B, ARSJ, C5AR1, NXPE4, SERPINA10, AVPR1B, FCRL2, SEMA6A, ARHGAP22, DKK2, EDDM3A, NR1I3, CYP27A1, KRT16, P2RY14, ELF5, PCID2,
NAXD, NFKBIB, KCNV2, PRAMEF12, GJA4, ZNF471, SIX3, IL17A, KLRC3, LOC730101, FETUB, SCAI, TRPC7, LILRP2, NOP14-AS1, PHC3, ALDH1A1, GATAD1, GK3, DUSP4, IRGQ, SULT4A1, CYSLTR2, FAM13C, IGF1,
UNC5B, AGBL2, RHOBTB1, RLN1, ZNF84, GPD2, ANP32B, SLC1A6, LMO1, DFFB, NKRF, RORB, MAN2B2, PLOD3, H2AC15, SCAND2P, FIS1, NR6A1, GRTP1, GNAO1, IL2, IGLJ3, GABRB2, DPEP1, TMOD2,
GP2, TXK, KCNAB3, ZFP69B, PLXDC1, GAL3ST4, ACKR1, GDF10, CCL18, PALMD, RPS6KA2, SLCO5A1, SORBS1, MSH4, CASS4, IDH1, G6PD, CYP2B6, SDC3, UNC5C, METTL9, OR1D2, GVINP1, KCNK15, SEZ6L,
PPP1R1A, CYP2C18, TUBA8, P2RY13, UBXN2B, AGAP2, POLDIP2, ACAP2, KIR2DL1, IFNA2, UBA3, BRINP3, C1orf116, BBOX1, RHOBTB2, GREB1, ATF7, SERPINB4, TP63, PARG, RAB4B, MAGEA5P, EPHA5, NFIL3, FGF8,
FGF20, GZMB, SUN2, MTRF1, RGS1, TNFRSF11A, ENTPD5, PBOV1, FZD3, OR7E87P, SLC6A2, EEF2KMT, APOOL, HTR2C, SPAG6, KRT23, LOC100127972, PFKFB2, FOXC2, NFX1, C7, FAM110B, AFM, PCDH7, GMFG,
NEIL3, CD247, FAM124B, CLDN7, AMELX, APIP, RRAD, POGLUT2, CDHR1, ARHGAP6, SFRP4, BAZ1B, SPRR2C, TTTY14, ALAS2, ADAM20, PIP5K1B, SSBP2, PSMD4, ENTPD7, SIPA1L1, GRIK2, DLK1, RLN2, DPP4,
MUC5B, NR3C2, SKP1, H2AC8, KLRG1, IGLL3P, KLF1, PLCL1, CSN1S1, MYF5, LHX5, BTC, C17orf75, PASK, EPYC, DNM3, CEP170B, SLC66A1, DNAI4, DERA, RALGPS1, ADH1B, DYRK3, MAOB, CRH,
CYP2B7P, DOK1, CD226, DNAJC17, OR10H2, RAI2, IGFBP1, OR11A1, BCS1L, SHANK1, CAB39L, UNC93A, USH2A, SCP2, PMP2, CTAGE11P, HPGDS, PCDHB3, SENP7, NF1, TMX4, STEEP1, ADGRA3, POU2F3, IL26,
COLQ, ADGRD2, SYCE1L, SLC1A2, LOC51145, PRPS1L1, PPY, TAS2R3, ZBTB7C, HTN1, DDN, AIPL1, CAPN11, ERG, SLC10A2, TRAFD1, GIMAP6, TNFAIP8, NUDT18, HAO1, DDX60, PLA2R1, TLL2, HAL, HNRNPA3P1,
TMBIM4, PCDH8, CABP5, CYP7B1, GRIA4, TMEM176B, ITIH4, RUBCNL, EML1, SLC34A2, TAF13, CNR2, MAGEA1, CEACAM1, MPPE1, TTR, CCL23, SIT1, SV2C, PRRG2, APOA4, HEPH, NOS2, LGALS2, UGT2B15,
CES1P1, PDK4, CYP4F11, CST2, SCGB1A1, DIRAS2, TNFSF4, B3GALT2, HNMT, LYRM9, FRMD4B, LTF, CCL2, PBK, TRDN, ELANE, FLJ21369, PKP1, SCARF1, TGFB3, MORC1, NDUFAF5, NPIPB3, ENDOU, TNP2,
KCND2, HAAO, BCL2A1, LPIN2, XPC, CDR1, ZNF334, CSF3R, ADCY10, GLP1R, ENTPD6, EOGT, PTGFR, MAGEC1, IARS2, SPOCK3, CCL4, SPDEF, OR2S2, DCAF1, GNRH1, EXOG, CFAP45, ALDOA, COMMD10,
TMEM168, PTGER2, NUP58, MAGIX, EPHA7, COXFA4L2, SCUBE2, HABP4, PSPN, MTUS2, INPP5F, JAG1, KCNE4, C1orf21, TRIM66, EPHA1, ZBBX, PPM1F, CYP2D6, RETN, PCDH11X, KALRN, CASQ1, ADGB, LOC220077,
ORAI2, MYH13, DBP, CLOCK, TMEM100, MGA, DDC, PER2, TRPC5, CLDN11, GSAP, CYP4F8, FASTKD3, SNCG, SCN11A, NSMCE4A, HRH2, PSMD13, EHF, EVI2B, TSKS, GSTT4, PBLD, HAPLN2, OR10H3,
LYPD3, RASA3, DRD3, KHDRBS2, RBP1, PRO2012, MYH14, KCNA10, MUTYH, CAPN3, B3GALT1, SDK2, IL17B, GTF3C2, KCNMB2, NPY2R, C1QA, CHL1, CACNG5, TRPC6, ZNF419, OR7A17, H2AJ, CYP4A22, CNTN2,
SHOX2, NPAS3, ANO1, MYL11, CA10, FAM215A, TPSB2, FOLH1, CD86, CYP4A11, APLNR, CASP10, CDH16, TRPC2, BLK, TRIM10, SCNN1G, ANGPTL3, CYP4F3, NR2F1, TBX3, EPS8L1, PARP4, HOXD12, FCAR,
C8B, BATF, KCNA3, PPP1R9A, RPAIN, DNASE1L3, KATNBL1, CSRNP2, FCGBP, SLC35D2, BTN2A3P, DELEC1, KRTAP1-3, PTPRC, RPL23AP53, RFXAP, RIPOR2, ERGIC2, FAXDC2, EVI2A, KLHL11, HBS1L, CLDN8, OPRM1, FABP7,
PEX7, SCN5A, KRT33A, KLRF1, ODF1, GPR171, ANP32CP, STRADA, SELE, RNF8, KCNH6, MMP16, NINJ2, SDHAF1, HLA-DRB4, SLC27A3, VPS35L, NRDE2, CACNA1B, CUX1, ANGPT4, TRAF3IP2, MYEF2, MLH3, WBP4,
FCGR3B, CASP3, SLC49A3, MYBPC3, PCSK1, CASR, RASSF8, HARS2, EIF4E2, GPR75, IFNA1, TNNI2, IL18RAP, MECOM, FAAH, FSHR, CNTNAP3B, ARMCX4, MMP3, POU1F1, RBL1, SLC5A12, TNFRSF11B, PDE6H, ZPBP,
ASMTL-AS1, KLF12, ALOX12, GAD2, IBA57, FLAD1, PFKFB4, ZNF214, ZNF556, HNF1B, GPR4, CLCN6, RFPL3S, RESF1, CMA1, SOCS3, GRB14, OR2H2, ADGRV1, DMP1, GPR6, NAA11, USP9Y, KLRD1, ADCY2,
TAS2R8, KIR2DS2, RARS2, RNASEH2B, MYNN, BCL2, BSCL2, GPR88, SFTPA2, CCAR2, ADARB2, CWH43, ATP2B3, LRRN3, SLC25A31, TNP1, TMEM231, PHEX, CYP2U1, MMP28, SLC66A2, OLFM4, IGF2-AS, GTPBP10, IQCH,
MIER2, NDUFB7, CRAT, ACADL, ADAM18, PLN, TRPV6, SPRR1A, RUNX2, GCM1, ZNF135, MAFB, VHL, CKM, PRRG3, VTCN1, USH1C, CCDC144A, DENND6B, SLC25A44, ARHGEF7, OR3A2, ZDHHC8BP, IAPP, ATR,
ESR2, HERC3, UTP14A, PGK2, RPS4Y1, LIMK1, SI, NCAM2, ASAH1, NPY5R, ICA1, PATJ, RNF43, ARHGEF9, CMTR1, SMOX, FGG, CATR1, SCNM1, HHLA2, PKNOX1, FGA, ASB8, REPS1, KRT15,
GPR25, SEMG1, NEUROD1, BFSP2, LGI2, SERINC5, ANXA10, IBSP, KRT6A, EFCC1, MAP2, MKRN3, CROCCP3, PGLYRP1, SLC45A2, MIPEP, TFF2, FAM135A, ARL14, NR2E3, LRRTM2, HYAL1, RHCG, SCN7A, ADAM7,
MAGEA8, AUH, IMPG1, PSD3, SLC35C1, CIDEA, HTR7P1, GJA5, TNFSF10, PLA2G7, TAF6, CROCC, IL12A, EN1, SAGE1, TPO, GLRA1, OVOL2, GPN1, PCYT1B, ADAM8, MYH8, ANKS1B, RORA, MEP1B,
LPAR4, SUPT20H, XYLB, GUCA1B, HILPDA, OGDHL, SMIM7, PLEKHS1, PPBP, TPH1, H2BC3, FRMPD1, PDE4B, SSX1, GABRG2, ROPN1B, GARNL3, ZNF701, CLDN15, FAM86B1, EBF2, AKR7A3, DIRAS3, ATG4A, CCDC40,
LGI1, PAK6, RBMXL2, DNAJC28, NKG7, KIR3DS1, AFAP1, AQP7, GRB10, FGL1, RFPL1, APOBEC3A, PRDM1, TCTN3, SOD3, GRAMD1C, USPL1, ANKRD34C, ENOPH1, GLE1, EPB42, SLC17A2, SLC3A1, FPR1, HDAC4,
ZBTB3, SPINK1, ACP1, FLVCR2, P2RY10, C1QTNF3, GNGT1, PLA2G2E, ST18, SPRR3, WFDC1, PTPRZ1, AVL9, DOCK2, TMPRSS6, COL8A2, ST8SIA1, NUDT13, DGCR11, NKIRAS2, DPT, POSTN, OR7E24, ZNF695, FZD1,
ST8SIA5, MPIG6B, ZG16, TIMM23, ERAP1, SLC12A4, UGT2B4, CCNK, TOX3, OR6A2, TSGA10, CDX1, RAD21L1, COL3A1, RXFP3, LRRC31, ZFP2, MDM2, LRRC19, FEZ1, SLC30A10, AP3M2, PACRG, HGF, FBXL4,
PDE6C, CUL3, DDX56, PRND, PPP2R5A, DHX57, ZNF749, TRIM48, KIR3DL3, MBL1P, FBXO4, LRRC37A3, CDS1, NEFL, PRG4, PCDHB13, HYAL4, IKZF4, CALCR, CSN3, CARS2, GTF2A2, KRTAP4-7, POU2AF1, MS4A2,
P3H4, H2AC18, EFS, TRPM6, CALCA, ESRRB, MYB, PCDHA3, CTSW, GBA1LP, CYP7A1, SKIL, IGSF6, ALPK1, LRRTM4, TRIM15, CEP97, KCNJ16, HEY2, SLC44A1, ZKSCAN1, TXNDC15, RGS13, MYOZ2, BRD9,
ZBTB16, ERN2, PRF1, USP29, POU4F2, SNCAIP, ABCB11, TBX5, TMT1A, PSME3IP1, KRT10, SMIM14, NEK2, LLPH, ST8SIA3, BMP2, CLXN, CNPY3, NPBWR2, ASB4, SPATA1, IKZF2, PDCD1LG2, ZNF674, SC5D,
CELA2A, ADAM5, RAPGEF4, CCN6, TLR5, NINJ1, GREM2, CTSS, MACF1, BRD7P3, PFKFB1, CHRNA2, LRRN2, SLC13A4, LRRC14, PAX3, SOAT2, MTRF1L, CARD8, GALR1, GYS2, C2orf72, KCNK10, HOXB8, RBP3,
ZNF432, TBX1, VGF, CX3CR1, GPX5, CCDC88C, LDLRAP1, MTMR10, PLA2G1B, DBF4B, PAK5, OR10H1, AKR1D1, C1QB, CCZ1B, PRMT8, ADGRB3, WNT11, NRP2, OMD, ELP6, MSR1, CEACAM6, KCNQ2, SLC16A4,
VPS4B, SHQ1, CTRB2, ANGPTL7, SERPINI1, MGAT4C, ALDH3A2, ASCL1, ZNF549, HEXA-AS1, IGHA1, ODC1, BCL9, ERO1B, KIF21B, RPE65, PDCL, FASLG, LCE2B, VNN1, PAQR5, RAPGEF3, F2RL3, LHX6, CCKBR,
MBNL3, NAT1, MTTP, DDX43, RYR3, AVPR1A, STON1, ZNF562, ZNF516, SLC25A16, PRR34, TXNL4A, ZNF750, DYRK4, DGUOK, LOC57399, DOLK, MROH9, KCNN2, CHI3L2, KLHL41, HS3ST3B1, MED8, CRYBA2, BCHE,
PLPPR4, PLA2G2A, MYBPC1, ADA2, SGCG, CTAGE1, CERNA1, TRAF5, USP53, CRYBB2, COX7B, AGGF1, GRM6, LILRA3, CYP4B1, CXCL12, POLD2, MMP10, C1D, OCM2, BLVRA, FGF17, ANKRA2, PTPRH, ITGB1BP2,
ENTPD4, CHGB, LEF1, GYPA, HK3, TIGD6, TMEM11, AKAP6, SYNRG, DGKZ, CFAP68, PDAP1, H2BC14, P2RX7, ZNF286A, FRAS1, CD38, GOLGA2P5, APOB, GASK1B, SCGB1D1, DAZAP2, ABCC4, HOXA2, TAOK3,
KRT13, FABP3, ATAD2B, CD3D, ZNF41, GIT1, PPY2P, HUS1, C11orf21, ASTN1, MEF2C, GSTM1, TREH, COL21A1, SAP30, CYP2R1, ACOXL, SNRNP27, PMS2P3, PILRA, NR5A1, FAM86C1P, GRHL2, H2BC11, GDNF,
CEACAM7, POPDC2, COPS8, TSC22D4, KIR3DX1, H4C6, MMP27, SLC19A2, HTR7, GALNT8, OSM, ECEL1, DMWD, CHIA, F11, STAM2, MAGEB3, GAS2, DYNC1I1, NTM, DIMT1, MMP12, FRG1, VILL, GPR85,
TEX13B, ALG13, RBMY2FP, FGF23, ADH1C, OXCT1, TLR7, ZNF710, CYP24A1, THBD, STAR, APOL6, KIAA1654, DYNLL1, DLGAP2, PON1, CLIC5, ELSPBP1, PRB3, PIK3R5, PRDM8, MYT1L, ZNF682, GFI1, KLF7,
MPHOSPH10, ANKEF1, SRGAP2, IL9, STAG3L4, CRIPT, STATH, GRK4, MYH3, AMPD2, SP140, ZDHHC6, PHKA2, ASPHD1, KLRC4, SLC28A3, F5, MAPK6, LRP1B, CCDC177, MID2, GPRASP1, TIMM17A, PTCH1, BCAS1,
XPO4, PARP16, LFNG, DCAF13, ARSL, TRMT44, B3GAT3, TMCC1, GZMK, ACKR5, OAT, VRTN, TRIM31, POLI, ODAM, TFDP1, FCER2, LIPF, DGKE, UQCRQ, SMAD2, RPRM, UGT2A3, MMP13, PADI4,
ALDH8A1, WWOX, UPK1A, HLA-DOA, NME8, UFL1, MLANA, SEMG2, CCL17, TMPRSS3, ZNF586, ADAM28, FAM184A, CXCR3, USP49, UBL4A, PDC, ANKRD40, LYRM1, SSPN, FGF14, APOF, ZBP1, GYG2, KLHL36,
CCDC7, RFWD3, KRT3, ZFX, RBM48, PSMA2, RFK, PRM1, DUOX2, ALDH1A2, GLP2R, PART1, SLC6A11, COBLL1, DUOX1, FER1L4, VAMP7, SP3, C9, FCGR2A, EREG, RIT2, POR, ST14, IL24,
PKD2L2, PLEKHO1, RAB9BP1, DPY19L1P1, HERC1, MTA2, DCT, OR7E14P, TBXAS1, NCF4, MAPRE3, IFT140, HAS1, CD96, IGKV1-5, TUBA4B, KRT4, PTH, ART3, POF1B, HCN2, CENPN, IFNA6, ALDH18A1, PHF24,
ROR2, TRPM3, POP7, IFNA5, RUNDC3B, MTHFD2L, PIGB, RBFOX1, ASGR1, FGL2, AGPAT5, HTR1A, MORN1, COG5, MRPL57, SND1, MAB21L2, MFSD1, HNRNPH3, TLL1, PIP, ZNF571, AGBL3, TXNL1, MPP1,
CTBS, PF4V1, TEX261, OR1A1, DNAJC15, LOC100506571, ARK2N, MDM4, EMCN, RMI1, SLC25A15, SH2D4A, CEMIP, GGA2, KCNQ4, TUB, SYNPO2L, ANKRD36BP2, IFIT5, OTC, PC, LOC100294145, CEND1, R3HCC1, RTP4,
DNAI7, IRF4, SLC17A6, KL, CHST2, KNG1, FECH, BAZ2B, BAAT, CDY1, BMP8A, DGCR5, SLC4A8, ANAPC15, CMKLR1, CLEC2D, NDUFB5, NCAM1, SPO11, PSCA, CADM3, TSPOAP1, SPTLC3, ZNF550, CPM,
FGR, CD34, ABCC2, ANKMY1, CPA1, TRAF3IP3, SOCS1, SLC22A13, SLCO1C1, HS3ST1, SLC4A1AP, TREML2, EMD, PIGF, ENTPD3, RGR, GNB3, S100A8, VPS72, LINC00260, BICD2, ZNF81, DPEP2, GPR45, TEX12,
IL1RN, SLC25A30, HSD3B1, PTGER3, TACC2, SPP1, SLC26A4, IL1RAP, GABBR2, MAL, ZBTB39, NACA2, ATP8B2, FAM53B, TRAT1, MVB12B, PPL, MAP3K7CL, ARL6IP5, TM2D1, CD69, NFIC, UBASH3A, RER1, ESM1,
GATA4, ZPR1P1
